LPPG:FO 2-phospho-L-lactate transferase activity
Aspergillus nidulans FGSC A4, Gene Ontology annotations

Catalysis of the reaction: 7,8-didemethyl-8-hydroxy-5-deazariboflavin + lactyl-2-diphospho-5'-guanosine = coenzyme F420-0 + GMP.

Identifier: GO:0043743
Parent terms: is a phosphotransferase activity, alcohol group as acceptor
Aspect: molecular function
Evidence codes: IEA electronic annotation

Genes annotated directly (1):
- ANIA_00039 (gluconeogenesis factor YvcK family protein): enables, IEA
